Nephrogenic Diabetes Insipidus
Homo sapiens, Enrichr library DisGeNET

Set type: genes associated with a disease
Resource: https://www.disgenet.org

Genes (34):
ACKR3, ADRA1A, ADRA2B, AQP1, AQP2, AQP3, ARHGAP1, ARHGAP4, AVP, AVPR2, BBS1, BBS4, BRS3, CALCA, CANX, CLCNKA, CLCNKB, COX8A, CXCR6, EDNRA, EPHA3, G6PD, GPR42, LPAR2, MKKS,
OXT, PRKCA, RNF40, SCT, SDCCAG8, SIRT1, SLC4A4, SSTR4, VWF
